Organism: Macaca mulatta
Source: Gene Ontology annotations
Aspect: biological process
Evidence codes: IEA electronic annotation

Genes annotated directly (1):
- SLC22A16 (solute carrier family 22 member 16): involved in, IEA

GO term: spermidine transmembrane transport
The process in which spermidine is transported across a membrane.
Identifier: GO:1903711
Parent terms: is a spermidine transport; is a polyamine transmembrane transport
